GO term: G protein-coupled dopamine receptor signaling pathway
Species: Sus scrofa
Database: Gene Ontology annotations
Description: A G protein-coupled receptor signaling pathway initiated by a dopamine binding to its receptor on the surface of a target cell, and ending with the regulation of a downstream cellular process.
Identifier: GO:0007212
Parent terms: is a G protein-coupled receptor signaling pathway; part of cellular response to dopamine
Child terms with annotated genes: adenylate cyclase-activating dopamine receptor signaling pathway (7); adenylate cyclase-inhibiting dopamine receptor signaling pathway (3); phospholipase C-activating dopamine receptor signaling pathway (4)
Aspect: biological process
Evidence codes: IBA biological aspect of ancestor; IEA electronic annotation

Genes annotated directly (4):
- DRD5 (dopamine receptor D5): involved in, IBA
- GNAO1 (G protein subunit alpha o1): involved in, IBA
- RGS9 (regulator of G protein signaling 9): involved in, IBA
- SLC1A1 (solute carrier family 1 member 1): involved in, IEA

Further genes annotated to more specific terms (10):
ADCY6, DRD1, DRD2, DRD3, DRD4, GNA11, GNA15, GNAL, GNAS, PTGER1
